microRNA set: sensory neuron migration (GO:1904937)
Species: Mus musculus
Database: miEAA, GO Annotations indirect mature

microRNAs (4):
mmu-miR-291a-3p, mmu-miR-294-5p, mmu-miR-295-5p, mmu-miR-7a-5p
